Human immunodeficiency virus type 1 (BH5 ISOLATE): curated Gene Ontology annotations
Source: UniProt-GOA
Evidence codes: ISS sequence or structural similarity

host cell plasma membrane (cellular component, GO:0020002)
- gag (Gag polyprotein): located in, ISS

virion membrane (cellular component, GO:0055036)
- gag: located in, ISS
